Organism: Homo sapiens
Source: DisGeNET, all sources
Class: Anatomical Abnormality

Score 0.1 to 0.3 (7):
- TBX1 (T-box transcription factor 1)
- DGCR6 (DiGeorge syndrome critical region gene 6)
- ESS2 (ess-2 spliceosome associated protein)
- DGCR2 (DiGeorge syndrome critical region gene 2)
- DGCR8 (DGCR8 microprocessor complex subunit)
- STRA6 (signaling receptor and transporter of retinol STRA6)
- CRELD1 (CRELD disulfide isomerase 1)

Disease: Right aortic arch with mirror image branching
UMLS: C4025695
